Organism: Homo sapiens
Source: Harmonizome dataset CCLE Cell Line Proteomics
Set type: cell line
Association: gene-cell line associations by differential expression of genes across cell lines
Measurement: protein expression by mass spectrometry

Genes (324):
SNX8 YTHDC2 IPO8 ARHGAP23 LTBP4 PWWP2B FTSJ1 CYRIB MOB2 CASP8AP2 ARAP1 ELAPOR1 TSEN15 TMEM135 ELF1 TPPP3 LRATD2 EPHB3 TOM1L1 MOXD1 KDM5D MERTK CDK6 PSD3 RTN3
JARID2 GYG1 ITGB2 DUS3L C2CD2L HKDC1 LZTFL1 ATG4B PGPEP1 ITGB1BP1 RSAD1 LSP1 ACTR8 RHEBP1 MAP1B ALG5 PITPNC1 PLA2G15 ARG2 SLC16A7 ASAH1 RNF216 TMEM177 CCL14 SEH1L
SACS ALS2 ST13 NRCAM SEPHS2 ANKRD13A TOMM70 CA13 ACTN1 TLK2 STARD3NL TWF2 RNGTT ZFR CORO2B MRPL34 DHRS13 SFXN2 DDB1 EIF2B1 PARP4 ANKRD16 MDH2 RAD51C HNRNPR
SKI RIOK2 SDHAF2 N4BP3 EEIG2 SLC35F2 ARHGEF5 MTIF3 MAPKAPK3 PACS2 HEBP2 SEC23IP RPP14 GPRIN1 KPNA3 RAB1B MCM8 EIF2AK2 TTPAL GPATCH8 TP53INP2 DRG2 SV2A GGA1 HMGB1
PPP3CA THBD ATP1A1 MPI FUBP3 MOCS1 RWDD1 HLA-B HSPA4 TRIT1 TRIM72 DCAF1 GBP4 GLB1 GAPVD1 HARS2 TFRC PPP1R13B AKAP6 PTRH1 EMC8 CCDC117 TTI1 BCLAF1 SUCLG2
NEU1 RAB29 RNF126 PRELID1 UEVLD GALNT5 STAMBP FERRY3 RBBP7 GPATCH2 GFOD1 ODF1 ALDH1L2 DDX56 DCPH1 ACADS RNF2 UBA6 MCM10 MTG1 USO1 COL4A2 TRIM13 TRAFD1 CXCR4
EPS15L1 KDM5A KRT73 EIF2B5 PSME3IP1 PKLR ZNF281 UBXN6 TRIM47 SCRN3 FBXO45 USP47 TP53I3 EPN3 MRPL57 GBP3 YBX3 MYOF SEC31A HEATR5B RPP40 PA2G4 EPC2 LRPPRC SMCHD1
COL6A3 SPAG5 PGAP1 ST3GAL1 KCTD9 ARL5B RCAN1 TP53RK SMIM13 UBTD2 SDSL HIP1R DNPH1 EXOC7 CAPZB FBXL19 HLA-C YIPF4 MTRR ALDH6A1 XIAP CGREF1 NOL10 MARVELD2 ANAPC1
CENPL UBAP2L EFNB1 FOXE1 TIMM44 SP6 DCK DCAF8 KIF5B STK3 CCDC106 SCN11A DGKA PZP SPRR1B CHEK1 COG5 BOLA1 SLC39A14 BAIAP2L1 PML PPM1E MRPS5 RAB32 RNF7
EBNA1BP2 NKX2-1 EXOSC5 ARSD EIF3I CHRAC1 CDC42EP2 PRIM2 NUP93 GLUL DYSF RXRA DHRSX MAP4 LIMD2 RELB PPFIA3 CABIN1 DIABLO TRAF3 SERBP1 PCNP ENO2 KLC1 STX7
ATP5MF-PTCD1 EFR3A MAGEC1 B3GALT6 SMYD5 SCAMP4 SAMD9 SAAL1 TMEM231 PPP4R3A ITPA DUS2 ARHGAP17 AP2A1 SEMA3B SERPINI1 TUT1 DEK SSH1 DCAF5 FARSA PSMA4 EIF3K OGFOD1 SGSH
POLDIP2 RACGAP1 CTSC LIG1 SLCO4A1 XRCC5 MICAL2 RTF2 MTA2 MAK16 HLA-DRA TFAM KNTC1 STRN ACVR1 RAVER2 LSM14B CALCOCO2 NDUFAF2 INO80E FAM174A PAX9 NDUFAF6 PTCD3 SASS6
TRAF3IP2 RPL7A WTAP RPL17 TXNRD1 PRKAG2 COG4 QSOX1 POGK GLS BTN3A3 PTPMT1 DDX6 RPL19 DAP METAP2 H3C1 DES SSBP1 GOLPH3L NECAP2 EHBP1 PROM2 LSG1

Set: NCIH2172_LUNG
Non-Small Cell Lung Cancer cell line (Cancer Cell Line Encyclopedia)
Link: https://depmap.org/portal/cell_line/NCIH2172_LUNG
